Organism: Saccharomyces cerevisiae S288C
Source: Saccharomyces Genome Database phenotype annotations

Genes whose perturbation gives this phenotype (2):
- ARG82 (inositol polyphosphate multikinase): null, classical genetics PMID:10720331
- PLC1 (phosphatidylinositol phospholipase C): null, classical genetics PMID:10720331

Phenotype: auxotrophy (ornithine)
Parent terms: is a auxotrophy
